Phenotype: abolished septum disassembly
Species: Schizosaccharomyces pombe
Database: PomBase single-locus phenotype annotations
Description: A cellular process phenotype observed in the vegetative growth phase of the life cycle in which septum disassembly does not occur.
Identifier: FYPO:0006558
Synonyms: abolished primary septum disassembly; abolished septum disassembly during vegetative growth; septum disassembly abolished
Parent terms: is a abnormal septum disassembly

Genes whose perturbation gives this phenotype (2):
- sec8 (exocyst complex subunit Exo4): sec8-1 (partial_amino_acid_deletion, Not assayed or wild type, microscopy) PMID:11854409
- spl1 (tRNA-Pro): spl1-1 (nucleotide_mutation, Not assayed or wild type, microscopy) PMID:19636559
